GO term: cellulose biosynthetic process
Species: Arabidopsis thaliana
Database: Gene Ontology annotations
Description: The chemical reactions and pathways resulting in the formation of cellulose, a linear beta1-4 glucan of molecular mass 50-400 kDa with the pyranose units in the -4C1 conformation.
Identifier: GO:0030244
Synonyms: cellulose anabolism; cellulose biosynthesis; cellulose formation; cellulose synthesis
Parent terms: is a cellulose metabolic process; is a beta-glucan biosynthetic process
Child terms with annotated genes: plant-type cell wall cellulose biosynthetic process (18)
Aspect: biological process
Evidence codes: IBA biological aspect of ancestor; IEA electronic annotation; IGI genetic interaction; IMP mutant phenotype; TAS traceable author statement

Genes annotated directly (24):
- KOB1 (elongation defective 1 protein / ELD1 protein): acts upstream of or within, IMP PMID:12215501 | involved in, IEA
- CESA6 (cellulose synthase 6): acts upstream of or within, IMP PMID:11842152 | involved in, IEA; IBA
- POM1 (Chitinase family protein): acts upstream of or within, IMP PMID:22327741
- TBL1 (trichome birefringence-like protein (DUF828)): acts upstream of or within, IMP PMID:20388664
- CESA2 (cellulose synthase A2): acts upstream of or within, IMP PMID:9445479 | involved in, IEA; IBA
- RSW10 (Ribose 5-phosphate isomerase, type A protein): acts upstream of or within, IMP PMID:17059404
- CSI1 (binding protein): acts upstream of or within, IMP PMID:22294619 | involved in, IMP PMID:20616083; IMP PMID:23623553; IEA
- IRX3 (Cellulose synthase family protein): acts upstream of or within, IMP PMID:10330464; IMP PMID:12165296 | involved in, IEA; IBA
- AT2G32430 (Galactosyltransferase family protein): involved in, IBA
- CYT1 (Glucose-1-phosphate adenylyltransferase family protein): acts upstream of or within, IMP PMID:11226227
- CESA1 (cellulose synthase 1): acts upstream of or within, TAS PMID:10938350; IMP PMID:12068120 | involved in, IEA; IBA
- IRX1 (cellulose synthase family protein): acts upstream of or within, IMP PMID:11148295; IMP PMID:9165747 | involved in, IEA; IBA
- CESA10 (cellulose synthase A catalytic subunit 3 UDP-forming-like protein): acts upstream of or within, TAS PMID:10938350 | involved in, IEA; IBA
- AT3G15480 (fiber (DUF1218)): acts upstream of or within, IMP PMID:34290139
- GH9A1 (glycosyl hydrolase 9A1): acts upstream of or within, TAS PMID:12514238; IMP PMID:18583534
- AT1G05170 (Galactosyltransferase family protein): involved in, IGI with AT1G05170, AT4G26940 PMID:35289007; IBA
- AT4G26940 (Galactosyltransferase family protein): involved in, IGI with AT1G05170, AT4G26940 PMID:35289007; IBA
- CESA5 (cellulose synthase 5): acts upstream of or within, IMP PMID:21705653 | involved in, IEA; IBA
- AT5G06700 (trichome birefringence-like protein (DUF828)): acts upstream of or within, IMP PMID:20388664
- CEV1 (Cellulose synthase family protein): acts upstream of or within, IMP PMID:12068120; IMP PMID:9445479 | involved in, IMP PMID:35644016; IEA; IBA
- PNT1 (mannosyltransferase family protein): acts upstream of or within, IMP PMID:15772281
- CESA4 (cellulose synthase A4): acts upstream of or within, IMP PMID:12538856; TAS PMID:8901635 | involved in, IEA; IBA
- TBL3 (trichome birefringence-like protein (DUF828)): acts upstream of or within, IMP PMID:20388664
- RSW3 (Glycosyl hydrolases family 31 protein): acts upstream of or within, IMP PMID:10987560

Genes annotated directly: involved in, IEA (9):
AT1G77460, AT2G41451, AT3G57200, CSLD1, CSLD2, CSLD3, CSLD4, CSLD5, CSLD6

Genes annotated directly: involved in, IEA; IBA (11):
ATCSLB05, CESA9, CSLB01, CSLB02, CSLB03, CSLB04, CSLB06, CSLE1, CSLG1, CSLG2, CSLG3

Shown not to apply (3):
- DGL1 (dolichyl-diphosphooligosaccharide-protein glycosyltransferase 48kDa subunit family protein): involved in, IMP PMID:15860005
- SGT (UDP-Glycosyltransferase superfamily protein): involved in, IGI with UGT80B1 PMID:19641030
- UGT80B1 (UDP-Glycosyltransferase superfamily protein): involved in, IGI with SGT PMID:19641030

Further genes annotated to more specific terms (16):
AT1G44120, AT2G18840, AT2G41770, AT3G57420, AT4G30260, COB, COBL1, COBL2, COBL5, COBL6, COBL7, COBL8, IRX6, RAB6A, SHV2, SYP61
